Relations of Homo sapiens GEM in curated interaction databases, through Pathway Commons

GEM interacts with A2M (IntAct/BioGRID) [PMID 18230642, 18624398]; AHCYL1 (IntAct/BioGRID) [PMID 25416956, 32296183]; ANKRD36B (IntAct/BioGRID) [PMID 32296183]; APOH (IntAct/BioGRID) [PMID 18230642, 18624398]; APRT (IntAct/BioGRID) [PMID 30833792]; ASB15 (IntAct/BioGRID) [PMID 32296183]; BEGAIN (IntAct/BioGRID) [PMID 32296183]; BLOC1S2 (IntAct/BioGRID) [PMID 32296183]; BLZF1 (IntAct/BioGRID) [PMID 25416956, 32296183]; BMP1 (IntAct/BioGRID) [PMID 18230642, 18624398]; C1orf131 (IntAct/BioGRID) [PMID 32296183]; CACNB1 (IntAct) [PMID 17052716, 35122502]; CACNB3 (IntAct/BioGRID) [PMID 32296183]; CALM1 (IntAct/BioGRID) [PMID 8810259, 20679232]; CALM2 (BioGRID) [PMID 8810259]; CALM3 (BioGRID) [PMID 8810259]; CARD9 (IntAct/BioGRID) [PMID 32296183]; CCDC102B (IntAct/BioGRID) [PMID 25416956]; CCDC125 (IntAct/BioGRID) [PMID 32296183]; CCDC88B (IntAct/BioGRID) [PMID 32296183]; CDR2 (IntAct/BioGRID) [PMID 32296183]; CEP70 (IntAct/BioGRID) [PMID 32296183]; CHMP4B (IntAct/BioGRID) [PMID 30833792]; CLDN15 (IntAct/BioGRID) [PMID 21988832]; CLEC4G (BioGRID) [PMID 18624398].
GEM interacts with COG6 (IntAct/BioGRID) [PMID 32296183]; COG8 (IntAct/BioGRID) [PMID 25416956]; CTSL (IntAct/BioGRID) [PMID 18230642, 18624398]; CYSRT1 (IntAct/BioGRID) [PMID 32296183]; DBF4B (IntAct/BioGRID) [PMID 32296183]; DEUP1 (IntAct/BioGRID) [PMID 25416956]; DISC1 (IntAct/BioGRID) [PMID 32296183]; ECSIT (IntAct/BioGRID) [PMID 32296183]; EFHC2 (IntAct/BioGRID) [PMID 32296183]; EMG1 (HPRD) [PMID 16189514]; EXOSC8 (IntAct/BioGRID) [PMID 32296183]; FGF3 (IntAct) [PMID 20679232]; GADD45GIP1 (IntAct/BioGRID) [PMID 32296183]; GALK1 (IntAct/BioGRID) [PMID 30833792]; GAS8 (IntAct/BioGRID) [PMID 32296183]; GMIP (BioGRID) [PMID 12093360]; GOLGA2 (IntAct/BioGRID) [PMID 25416956, 32296183]; GOLGA6L9 (IntAct/BioGRID) [PMID 32296183]; GOPC (IntAct/BioGRID) [PMID 32296183]; GPRASP3 (IntAct/BioGRID) [PMID 32296183]; GSPT1 (IntAct/BioGRID) [PMID 30833792]; HDAC3 (IntAct/DIP) [PMID 16924111]; HECTD1 (BioGRID) [PMID 26186194]; HOOK2 (IntAct/BioGRID) [PMID 32296183]; HSF2BP (IntAct/BioGRID) [PMID 32296183].
GEM interacts with IHO1 (IntAct/BioGRID) [PMID 32296183]; IKBKG (IntAct) [PMID 31515488]; IKZF3 (IntAct/BioGRID) [PMID 25416956, 32296183]; INCA1 (IntAct/BioGRID) [PMID 32296183]; INO80E (IntAct/BioGRID) [PMID 25416956, 32296183]; INSC (IntAct/BioGRID) [PMID 32296183]; ISCA2 (IntAct/BioGRID) [PMID 32296183]; KATNBL1 (IntAct/BioGRID) [PMID 32296183]; KCTD9 (IntAct/BioGRID) [PMID 25416956, 32296183]; KIFC3 (IntAct/BioGRID) [PMID 32296183]; KLC3 (BioGRID) [PMID 25416956]; KRT31 (IntAct/BioGRID) [PMID 25416956, 32296183]; KRT34 (IntAct/BioGRID) [PMID 32296183]; KRT36 (IntAct/BioGRID) [PMID 32296183]; KRT40 (IntAct/BioGRID) [PMID 25416956]; KRT6A (IntAct/BioGRID) [PMID 32296183]; KRT83 (IntAct/BioGRID) [PMID 32296183]; KRTAP10-3 (BioGRID) [PMID 25416956]; KRTAP10-7 (IntAct/BioGRID) [PMID 25416956, 32296183]; KRTAP10-8 (IntAct/BioGRID) [PMID 32296183]; LDOC1 (IntAct) [PMID 31515488]; LIMS1 (IntAct/BioGRID) [PMID 32296183]; LRP2BP (IntAct/BioGRID) [PMID 32296183]; LZTS2 (IntAct/BioGRID) [PMID 25416956, 32296183]; MCM3 (IntAct/BioGRID) [PMID 30833792].
GEM interacts with MCRS1 (IntAct/BioGRID) [PMID 32296183]; MESD (IntAct/BioGRID) [PMID 32296183]; MGLL (IntAct/BioGRID) [PMID 32296183]; MID2 (IntAct/BioGRID) [PMID 30886144, 32296183]; MIPOL1 (IntAct/BioGRID) [PMID 32296183]; MKRN3 (IntAct/BioGRID) [PMID 32296183]; MORN3 (IntAct/BioGRID) [PMID 32296183]; MSS51 (IntAct/BioGRID) [PMID 32296183]; MTUS2 (IntAct/BioGRID) [PMID 30886144, 31515488, 32296183]; MYOG (IntAct/BioGRID) [PMID 32296183]; NCOR2 (IntAct/DIP) [PMID 16924111]; NDUFAF3 (IntAct/BioGRID) [PMID 18230642, 18624398]; NDUFB7 (IntAct/BioGRID) [PMID 32296183]; NDUFS8 (IntAct/BioGRID) [PMID 18230642, 18624398]; NOTCH2NLA (IntAct/BioGRID) [PMID 25416956]; OIP5 (IntAct/BioGRID) [PMID 32296183]; PBX4 (IntAct/BioGRID) [PMID 32296183]; PDLIM7 (IntAct/BioGRID) [PMID 16189514, 31515488, 32296183]; PIH1D1 (IntAct/BioGRID) [PMID 32296183]; PLAGL2 (IntAct/BioGRID) [PMID 32296183]; PLEKHF2 (IntAct/BioGRID) [PMID 32296183]; PNMA1 (IntAct/BioGRID) [PMID 25416956]; POF1B (IntAct/BioGRID) [PMID 32296183]; PPIB (IntAct/BioGRID) [PMID 30021884]; PRDM14 (IntAct/BioGRID) [PMID 32296183].
GEM interacts with PRDM6 (IntAct/BioGRID) [PMID 32296183]; PSMC5 (IntAct/BioGRID) [PMID 30833792]; RAC1 (IntAct) [PMID 30833792]; REL (IntAct) [PMID 30886144]; RNF7 (IntAct/BioGRID) [PMID 18230642, 18624398]; RUNDC3A (IntAct/BioGRID) [PMID 25416956]; SCARB2 (BioGRID) [PMID 26186194]; SDHB (IntAct/BioGRID) [PMID 18230642, 18624398]; SLCO1A2 (BioGRID) [PMID 18624398]; SMTN (IntAct/BioGRID) [PMID 30833792]; SNAP91 (IntAct/BioGRID) [PMID 32296183]; SORBS3 (IntAct/BioGRID) [PMID 32296183]; SPAG5 (IntAct/BioGRID) [PMID 32296183]; SPATA6 (IntAct/BioGRID) [PMID 32296183]; SPINK5 (HPRD) [PMID 12093360]; SSX2IP (IntAct/BioGRID) [PMID 25416956]; TBC1D3B (BioGRID) [PMID 32296183]; TBC1D3C (BioGRID) [PMID 32296183]; TBC1D3G (IntAct/BioGRID) [PMID 32296183]; TCF4 (IntAct/BioGRID) [PMID 25416956]; TFAP4 (IntAct/DIP) [PMID 16924111]; TFIP11 (IntAct/BioGRID) [PMID 25416956, 31515488, 32296183]; TGM7 (IntAct/BioGRID) [PMID 32296183]; TLE5 (IntAct/BioGRID) [PMID 32296183]; TP53BP2 (BioGRID) [PMID 32296183].
GEM interacts with TPM1 (IntAct/BioGRID) [PMID 30833792]; TPM2 (IntAct/BioGRID) [PMID 30833792]; TRAF1 (IntAct/BioGRID) [PMID 25416956, 32296183]; TRAF2 (IntAct/BioGRID) [PMID 32296183]; TRIM10 (IntAct/BioGRID) [PMID 32296183]; TRIM23 (IntAct/BioGRID/HPRD) [PMID 16189514, 19060904, 31515488, 32296183]; TRIM27 (IntAct/BioGRID) [PMID 25416956, 32296183]; TRIM32 (IntAct/BioGRID) [PMID 32296183]; TRIM54 (IntAct/BioGRID) [PMID 25416956]; TRIM69 (IntAct/BioGRID) [PMID 32296183]; UNC93B1 (IntAct/BioGRID) [PMID 30833792]; USH1G (IntAct/BioGRID) [PMID 32296183]; USHBP1 (IntAct/BioGRID) [PMID 32296183]; VIM (IntAct/BioGRID) [PMID 32296183]; VPS28 (IntAct/BioGRID) [PMID 32296183]; VPS52 (IntAct/BioGRID) [PMID 32296183]; VTN (IntAct/BioGRID) [PMID 18230642, 18624398]; WWOX (IntAct/BioGRID) [PMID 32296183]; YBEY (IntAct/BioGRID) [PMID 18230642, 18624398]; YPEL3 (BioGRID) [PMID 32296183]; YWHAB (IntAct/BioGRID/HPRD) [PMID 14701738, 30833792]; YWHAE (IntAct/BioGRID) [PMID 30833792]; YWHAG (IntAct/BioGRID) [PMID 30833792]; YWHAQ (IntAct/BioGRID) [PMID 30833792]; YWHAZ (IntAct/BioGRID) [PMID 30833792].
GEM interacts with ZBTB42 (IntAct/BioGRID) [PMID 32296183]; ZC4H2 (IntAct/BioGRID) [PMID 32296183]; ZMAT5 (IntAct/BioGRID) [PMID 32296183]; ZNF20 (IntAct/BioGRID) [PMID 32296183]; ZNF552 (IntAct/BioGRID) [PMID 32296183]; ZNF655 (IntAct/BioGRID) [PMID 32296183]; ZNF688 (IntAct/BioGRID) [PMID 32296183]; ZNF774 (IntAct/BioGRID) [PMID 32296183]; ZNF785 (BioGRID) [PMID 32296183]; ZRANB1 (IntAct/BioGRID) [PMID 32296183]; ZSCAN9 (IntAct/BioGRID) [PMID 32296183].